Organism: Homo sapiens
Source: Orphanet rare diseases and associated genes

Associated genes (1):
- KIF11 (kinesin family member 11): disease-causing germline mutation(s), PMID:22284827

Disease: Microcephaly-chorioretinopathy-lymphedema syndrome
Microcephaly with or without chorioretinopathy, lymphedema or intellectual disability (MCLID) is a rare autosomal dominant condition characterized by variable expression of microcephaly, ocular disorders including chorioretinopathy, congenital lymphedema of the lower limbs, and mild to moderate intellectual disability.
Identifier: ORPHA:2526
Parent terms: is a Syndrome with microcephaly as a major feature; is a Congenital primary lymphedema without systemic or visceral involvement; is a Rare syndromic intellectual disability without multiple congenital anomalies/dysmorphic syndrome; is a Rare disorder with progressive predominantly chorioretinal disorder as a major feature
